Organism: Homo sapiens
Source: Harmonizome dataset PFOCR Pathway Figure Associations 2024
Set type: pathway
Association: protein-pathway associations extracted from figures in published literature
Measurement: association by literature curation

Genes (7):
TERT, FOXO3, NAMPT, TFAM, SIRT4, SIRT1, FOXO1

Gene set: PMC10286596__F2
Resveratrol-modulated mitochondrial biogenesis in neurodegenerative diseases (Pathway Figure Optical Character Recognition, )
Study: PMC10286596
Link: https://pfocr.wikipathways.org/figures/PMC10286596__F2.html
